# SPL-410

Organism: Homo sapiens
Source: Probes & Drugs

Targets (8):
- APH1A (aph-1A gamma-secretase subunit): cellular pActivity 5.89
- APH1B (aph-1B gamma-secretase subunit): cellular pActivity 5.89
- NCSTN (nicastrin): cellular pActivity 5.89
- PSEN1 (presenilin 1): cellular pActivity 5.89
- PSEN2 (presenilin 2): cellular pActivity 5.89
- PSENEN (presenilin enhancer, gamma-secretase subunit): cellular pActivity 5.89
- SPPL2A (signal peptide peptidase like 2A): biochemical pActivity 8.3; cellular pActivity 8.23
- SPPL2B (signal peptide peptidase like 2B): cellular pActivity 6.57
